Eisenia fetida: curated Gene Ontology annotations
Source: UniProt-GOA
Evidence codes: IC inferred by curator; IDA direct assay; ISS sequence or structural similarity; TAS traceable author statement

G protein-coupled receptor signaling pathway (biological process, GO:0007186)
- anr (Annetocin receptor): involved in, IC PMID:15175002

egg-laying behavior (biological process, GO:0018991)
- anr: involved in, TAS PMID:15175002

fibrinolysis (biological process, GO:0042730)
- P81802 (Fibrinolytic enzyme large subunit): involved in, IDA PMID:9467874

hydrolase activity (molecular function, GO:0016787)
- P81802: enables, IDA PMID:9467874

protein-hormone receptor activity (molecular function, GO:0016500)
- anr: enables, IDA PMID:15175002

extracellular region (cellular component, GO:0005576)
- O18424 (Lysenin-related protein 1): located in, ISS
- Q3LX99 (Lysenin-related protein 3): located in, ISS
- O18425 (Lysenin-related protein 2): located in, ISS

membrane (cellular component, GO:0016020)
- anr: located in, IC PMID:15175002
